voltage-gated calcium channel complex
Canis lupus familiaris, Gene Ontology annotations

A protein complex that forms a transmembrane channel through which calcium ions may pass in response to changes in membrane potential.

Identifier: GO:0005891
Synonyms: voltage gated calcium channel complex; voltage-dependent calcium channel complex; voltage-sensitive calcium channel complex
Parent terms: is a calcium channel complex; is a plasma membrane protein complex
Child terms with annotated genes: CatSper complex (12); ryanodine receptor complex (2); L-type voltage-gated calcium channel complex (5)
Aspect: cellular component
Evidence codes: IBA biological aspect of ancestor; IDA direct assay; IEA electronic annotation

Genes annotated directly (4):
- CACNA2D4 (calcium voltage-gated channel auxiliary subunit alpha2delta 4): part of, IBA; IEA
- CACNA2D3 (calcium voltage-gated channel auxiliary subunit alpha2delta 3): part of, IBA; IEA
- CACHD1 (cache domain containing 1): part of, IBA; IEA
- RYR2 (ryanodine receptor 2): part of, IDA PMID:9287354

Genes annotated directly: part of, IEA; IBA (5):
CACNA1F, CACNA1D, CACNA1A, CACNA1E, CACNB2

Genes annotated directly: part of, IEA (14):
CACNA1B CACNA1C CACNA1G CACNA1H CACNA1I CACNA1S CACNA2D1 CACNA2D2 CACNB1 CACNB3 CACNB4 CACNG1 CACNG2 CACNG4

Further genes annotated to more specific terms (14):
CATSPER4 CATSPERZ CATSPERG CACNG6 CATSPER3 CATSPERE CATSPER1 EFCAB9 CATSPERH CATSPER2 HSPA2 RYR1 CATSPERB A0A8I3PT12
